Organism: Mus musculus
Source: Gene Ontology annotations
Aspect: biological process
Evidence codes: IEA electronic annotation

Genes annotated directly (2):
- Rrm2 (ribonucleotide reductase M2): involved in, IEA
- Rrm2b (ribonucleotide reductase M2 B (TP53 inducible)): involved in, IEA

Further genes annotated to more specific terms (47):
- Ada (adenosine deaminase)
- Adk (adenosine kinase)
- Ak3 (adenylate kinase 3)
- Cda (cytidine deaminase)
- Cdadc1 (cytidine and dCMP deaminase domain containing 1)
- Cmpk1 (cytidine/uridine monophosphate kinase 1)
- Cmpk2 (cytidine/uridine monophosphate kinase 2)
- Dck (deoxycytidine kinase)
- Dctd (dCMP deaminase)
- Dctpp1 (dCTP pyrophosphatase 1)
- Dguok (deoxyguanosine kinase)
- Dnph1 (2'-deoxynucleoside 5'-phosphate N-hydrolase 1)
- Dpyd (dihydropyrimidine dehydrogenase)
- Dpys (dihydropyrimidinase)
- Dtymk (deoxythymidylate kinase)
- Dut (deoxyuridine triphosphatase)
- Gda (guanine deaminase)
- Guk1 (guanylate kinase 1)
- Itpa (inosine triphosphatase (nucleoside triphosphate pyrophosphatase))
- Nme1 (NME/NM23 nucleoside diphosphate kinase 1)
- Nme2 (NME/NM23 nucleoside diphosphate kinase 2)
- Nme3 (NME/NM23 nucleoside diphosphate kinase 3)
- Nt5c (5',3'-nucleotidase, cytosolic)
- Nt5c1a (5'-nucleotidase, cytosolic IA)
- Nt5c2 (5'-nucleotidase, cytosolic II)
- Nt5c3 (5'-nucleotidase, cytosolic III)
- Nt5m (5',3'-nucleotidase, mitochondrial)
- Nudt15 (nudix hydrolase 15)
- Nudt16 (nudix hydrolase 16)
- Nudt18 (nudix hydrolase 18)
- Oga (O-GlcNAcase)
- Pnp (purine-nucleoside phosphorylase)
- Rrm1 (ribonucleotide reductase M1)
- Samhd1 (SAM domain and HD domain, 1)
- Shmt1 (serine hydroxymethyltransferase 1 (soluble))
- Tbpl1 (TATA box binding protein-like 1)
- Tk1 (thymidine kinase 1)
- Tk2 (thymidine kinase 2, mitochondrial)
- Tymp (thymidine phosphorylase)
- Tyms (thymidylate synthase)
- Uox (urate oxidase)
- Upb1 (ureidopropionase, beta)
- Upp1 (uridine phosphorylase 1)
- Upp2 (uridine phosphorylase 2)
- Urad (ureidoimidazoline (2-oxo-4-hydroxy-4-carboxy-5) decarboxylase)
- Urah (urate (5-hydroxyiso-) hydrolase)
- Xdh (xanthine dehydrogenase)

GO term: 2'-deoxyribonucleotide metabolic process
The chemical reactions and pathways involving a 2'-deoxyribonucleotide, a compound consisting of 2'-deoxyribonucleoside (a base linked to a 2'-deoxyribose sugar) esterified with a phosphate group at either the 3' or 5'-hydroxyl group of the sugar.
Identifier: GO:0009394
Synonyms: 2'-deoxyribonucleotide metabolism
Parent terms: is a nucleotide metabolic process; is a carbohydrate derivative metabolic process
Child terms with annotated genes: purine deoxyribonucleotide metabolic process (23); deoxyribonucleoside triphosphate metabolic process (20); pyrimidine deoxyribonucleotide metabolic process (26); 2'-deoxyribonucleotide biosynthetic process (21)
